# inviable vegetative cell with normal cell morphology

Organism: Schizosaccharomyces pombe
Source: PomBase single-locus phenotype annotations

A cell morphology phenotype observed in the vegetative growth phase of the life cycle in which a cell has a normal morphology (i.e. size, shape, and structure) but is inviable.

Genes whose perturbation gives this phenotype (45):
- trz2 (3'-tRNA-processing endonuclease Trz2): trz2-1 (amino_acid_mutation, Not assayed or wild type, microscopy) PMID:33823662
- ish1 (nuclear envelope Ish domain protein Ish1): ish1+ (wild_type, Overexpression, microscopy) PMID:11751918
- mrps17 (mitochondrial 37S ribosomal protein uS17m): mrps17delta (deletion, microscopy) PMID:23697806
- mrp10 (mitochondrial 37S ribosomal protein mS37): mrp10delta (deletion, microscopy) PMID:23697806
- mrpl40 (mitochondrial 54S ribosomal protein uL24m): mrpl40delta (deletion, microscopy) PMID:23697806
- mrps12 (mitochondrial 37S ribosomal protein uS12m): mrps12delta (deletion, microscopy) PMID:23697806
- mrps16 (mitochondrial ribosomal protein subunit S16): mrps16delta (deletion, microscopy) PMID:23697806
- mrpl3 (mitochondrial 54S ribosomal protein mL44): mrpl3delta (deletion, microscopy) PMID:23697806
- mrpl25 (mitochondrial 54S ribosomal protein mL59): mrpl25delta (deletion, microscopy) PMID:23697806
- mrp5 (mitochondrial 37S ribosomal protein uS5m): mrp5delta (deletion, microscopy) PMID:23697806
- mrp4 (mitochondrial 37S ribosomal protein uS2m): mrp4delta (deletion, microscopy) PMID:23697806; mrp4-77 (amino_acid_mutation, Not assayed or wild type, microscopy) PMID:33823662
- mrpl17 (mitochondrial 54S ribosomal protein mL46): mrpl17delta (deletion, microscopy) PMID:23697806
- dbl4 (ubiquitin-protein ligase): dbl4delta (deletion, microscopy) PMID:23697806
- mrpl23 (mitochondrial 54S ribosomal protein uL13m): mrpl23delta (deletion, microscopy) PMID:23697806
- mrpl4 (mitochondrial 54S ribosomal protein uL29m): mrpl4delta (deletion, microscopy) PMID:23697806
- mrpl12 (mitochondrial 54S ribosomal protein bL12m): mrpl12delta (deletion, microscopy) PMID:23697806
- mrpl22 (mitochondrial 54S ribosomal protein uL22m): mrpl22delta (deletion, microscopy) PMID:23697806
- mrx14 (mitochondrial 54S ribosomal protein bL34m): mrx14delta (deletion, microscopy) PMID:23697806
- cyr1 (adenylate cyclase): git2-1 (partial_nucleotide_deletion, Not assayed or wild type, cell growth assay) PMID:15189983
- mrpl16 (mitochondrial 54S ribosomal protein uL16m): mrpl16delta (deletion, microscopy) PMID:23697806
- mrpl24 (mitochondrial 54S ribosomal protein bL28m): mrpl24delta (deletion, microscopy) PMID:23697806
- mrpl9 (mitochondrial 54S ribosomal protein uL3m): mrpl9delta (deletion, microscopy) PMID:23697806
- alg9 (mannosyltransferase complex subunit Alg9): alg9delta (deletion, microscopy) PMID:23697806
- mrpl35 (mitochondrial ribosomal protein subunit L35): mrpl35delta (deletion, microscopy) PMID:23697806
- rsm18 (mitochondrial 37S ribosomal protein bS18m): rsm18delta (deletion, microscopy) PMID:23697806
- rml2 (mitochondrial 54S ribosomal protein uL2m): rml2delta (deletion, microscopy) PMID:23697806
- img1 (mitochondrial 54S ribosomal protein bL19m): img1delta (deletion, microscopy) PMID:23697806
- mrpl37 (mitochondrial 54S ribosomal protein mL54): mrpl37delta (deletion, microscopy) PMID:23697806
- mrp11 (mitochondrial 54S ribosomal protein uL10m): mrp11delta (deletion, microscopy) PMID:23697806
- mrp7 (mitochondrial 54S ribosomal protein bL27m): mrp7delta (deletion, microscopy) PMID:23697806
- mrp20 (mitochondrial 54S ribosomal protein uL23m): mrp20delta (deletion, microscopy) PMID:23697806
- mrp17 (mitochondrial 37S ribosomal protein bS6m): mrp17delta (deletion, microscopy) PMID:23697806; mrp17-810 (amino_acid_mutation, Not assayed or wild type, microscopy) PMID:33823662
- mrp21 (mitochondrial 37S ribosomal protein bS21m): mrp21delta (deletion, microscopy) PMID:23697806
- mrps9 (mitochondrial 37S ribosomal protein uS9m Mrps9): mrps9delta (deletion, microscopy) PMID:23697806
- mrpl31 (mitochondrial 54S ribosomal protein mL60): mrpl31delta (deletion, microscopy) PMID:23697806
- mrp2 (mitochondrial 37S ribosomal protein uS14m): mrp2delta (deletion, microscopy) PMID:23697806
- mrpl32 (mitochondrial 54S ribosomal protein bL32m): mrpl32delta (deletion, microscopy) PMID:23697806
- ppr3 (PPR repeat-containing protein Ppr3): ppr3-506 (partial_amino_acid_deletion, Not assayed or wild type, microscopy) PMID:33823662
- mrpl28 (mitochondrial 54S ribosomal protein mL40): mrpl28delta (deletion, microscopy) PMID:23697806
- mrpl38 (mitochondrial 54S ribosomal protein uL14m Mrpl38): mrpl38delta (deletion, microscopy) PMID:23697806
- mrpl10 (mitochondrial 54S ribosomal protein uL15m): mrpl10delta (deletion, microscopy) PMID:23697806
- vrs2 (valine--tRNA (Val) ligase Vrs2/Vas2): vrs2-642 (partial_amino_acid_deletion, Not assayed or wild type, microscopy) PMID:33823662
- mrpl7 (mitochondrial 54S ribosomal protein uL5m): mrpl7delta (deletion, microscopy) PMID:23697806
- mrpl6 (mitochondrial 54S ribosomal protein uL6m): mrpl6delta (deletion, microscopy) PMID:23697806
- mrps18 (mitochondrial 37S ribosomal protein uS11m Mrps18): mrps18delta (deletion, microscopy) PMID:23697806

Further genes annotated to more specific terms (26):
aim29, cdc37, dfp1, erg6, gea1, gtr2, gup1, med14, mpg1, mug160, ndc80, nip7, pbn1, plp2, pyr1, rpb4, rpf1, sad1, sec26, SPOM_SPBC609.01, stt3, suc1, tda1, tim22, tim23,
utp6

Identifier: FYPO:0002199
Synonyms: inviable cell with normal cell morphology during vegetative growth; inviable vegetative cell with normal cell shape and size; lethal; vegetative cell with normal cell morphology
Parent terms: is a normal vegetative cell morphology; is a inviable vegetative cell
Child terms with annotated genes: inviable after spore germination, single cell division, normal cell morphology (8); inviable vegetative cell with normal cell shape (1); inviable after spore germination, multiple cell divisions, abnormal cell shape, normal cell size (17)
